# EGFR (epidermal growth factor receptor)

Organism: Homo sapiens
Source: KEA3, HIPPIE library
Content: binding partners from HIPPIE

Interacting proteins (1266):
AAAS AAMDC AAMP AASDH ABCA1 ABCD3 ABCF2 ABL1 ABL2 ACACA ACACB ACADSB ACOT8 ACOT9 ACP1 ACSL3 ACTA1 ACTB ACTN4 ACTR2 ADAM5 ADAR ADORA1 ADRM1 AFG3L2
AGER AGO2 AGTPBP1 AGTR1 AHNAK AHSA1 AHSG AIFM1 AIP AK4 AKAP12 AKAP17A AKT1 AKT2 AKTIP ALCAM ALDH3A2 ALDH7A1 ALDOA ALPP AMH ANKRD13A ANKRD13B ANKRD13D ANKS1A
ANKS1B ANO5 ANXA1 ANXA2 AOPEP AP1B1 AP1G1 AP1G2 AP1M1 AP1M2 AP1S1 AP1S2 AP2A1 AP2A2 AP2B1 AP2M1 AP2S1 AP3D1 AP3M1 AP3S1 APBA3 APBB1 APBB2 APBB3 APEX1
API5 APOB APP APPL1 APRT AR AREG ARF4 ARF6 ARFGEF1 ARFGEF3 ARHGAP1 ARHGAP29 ARHGAP32 ARHGEF2 ARHGEF5 ARHGEF7 ARL1 ARMC6 ARMC8 ARMCX5 ARPC5 ARRB1 ARRB2 ASNS
ATAD1 ATAD3B ATF7IP2 ATIC ATP1A1 ATP1B1 ATP2A2 ATP2B1 ATP2B4 ATP5F1A ATP5F1B ATP5F1C ATP5MG ATP5PB ATP6V1B1 ATP6V1H ATR ATXN10 ATXN2 ATXN7L3B AURKA AXL BABAM2 BAG2 BAG5
BAIAP2 BBC3 BBS10 BCAR1 BCAR3 BCCIP BCLAF1 BECN1 BEX3 BIRC2 BIRC3 BLK BLM BMX BPTF BTAF1 BTBD18 BTC BUB3 BZW1 BZW2 C6orf120 C6orf58 CALR CALU
CAMK2A CAMK2G CAMLG CAP2 CAPN7 CAPRIN1 CARS2 CASP1 CAV1 CAV2 CAV3 CAVIN1 CBL CBLB CBLC CBR1 CBX2 CBY1 CCDC146 CCDC47 CCDC50 CCDC6 CCDC60 CCDC88A CCN2
CD109 CD2AP CD300LB CD44 CD58 CD59 CD81 CD82 CDC25A CDC25C CDC37 CDCP1 CDH1 CDH2 CDH5 CDIPT CDK1 CDK13 CDK5 CEACAM1 CEBPB CEBPZ CEMIP2 CEND1 CENPL
CEP104 CERS2 CFL1 CFTR CHD5 CHD6 CHIA CIMAP1D CIP2A CIRBP CISH CKAP2 CKAP4 CLCN5 CLNK CLPP CLPX CLTA CLTCL1 CLU CMC2 CMTM8 CNBP CNP CNPY3
CNTF CNTN2 COG1 COG4 COG5 COG6 COG7 COL17A1 COL1A1 COL1A2 COL9A3 COPA COQ8A COXFA4 CPVL CRCT1 CRK CRKL CSE1L CSK CSN1S1 CSNK1A1 CSNK2A1 CSRP1 CSTA
CSTF3 CTBP1 CTBP2 CTCFL CTDSPL CTNNA1 CTNNA2 CTNNB1 CTNND1 CTNND2 CTSD CTTN CUL4B CYLC2 CYLD CYS1 CYTH2 DARS1 DAZL DBR1 DCBLD2 DCN DCTN2 DDX20 DDX47
DDX5 DDX53 DDX60 DEFA1 DEGS1 DERL1 DHCR24 DHFR DHRS7B DHX16 DHX38 DHX9 DIMT1 DIP2A DIS3 DIXDC1 DNAH7 DNAH8 DNAJA1 DNAJA2 DNAJB11 DNAJB12 DNAJC11 DNAJC13 DNAJC4
DNM1L DNM2 DOCK10 DOCK4 DOK1 DOK2 DOK4 DOK5 DOK6 DOP1A DOP1B DPEP3 DPM1 DPP4 DRD2 DSG2 DUS3L DUSP18 DUSP19 DYNC1H1 DYNC1LI1 DYRK3 E2F4 ECPAS EDEM1
EEA1 EEF1A1 EEF1G EFCAB3 EFNB1 EGF EGFR EHD1 EHD4 EIF1AY EIF2AK2 EIF2B1 EIF2B2 EIF2B3 EIF2B4 EIF2B5 EIF3B EIF3F EIF3K EIF3M EIF4B EIF4G2 EIF5B ELF3 ELP1
ELP4 EMC3 EMD EML6 ENGASE EPB41 EPB41L2 EPHA2 EPHB4 EPN1 EPPK1 EPRS1 EPS15 EPS8 ERBB2 ERBB3 ERBB4 ERCC1 ERCC2 ERCC4 EREG ERRFI1 ESR1 ESR2 ESRRB
ETF1 EWSR1 EXOC2 EXOC3 EXOC4 EXOC5 EXOC6 EXOC6B EXOC7 EXOC8 EXOSC3 EYS EZR FABP5 FADS2 FAF2 FAH FAM186A FANCC FAR1 FARSA FAS FASTKD4 FBLN7 FBXO25
FBXO6 FDFT1 FDPS FEN1 FER FES FGR FHL2 FKBP4 FKBP5 FKBP8 FLOT2 FN1 FN3KRP FOLH1 FOS FOXO3 FRAT2 FRK FUS G3BP1 GAB1 GAB2 GABARAPL2 GABRA3
GAPDH GBF1 GCLM GCN1 GEMIN4 GEMIN6 GGCT GIGYF2 GLUL GNAI1 GNAI2 GNAS GNB2 GOLGB1 GOLM1 GOT1 GPATCH2 GPATCH8 GPM6B GPNMB GPR149 GRAP2 GRB10 GRB14 GRB2
GRB7 GRID1 GRIK4 GRK2 GRM4 GRN GSDME GSN GSTK1 GSTP1 GSTT1 H1-10 H1-4 H2AC1 H2AX HACL2 HADHB HBEGF HCFC1 HCK HDAC1 HDAC6 HDAC7 HDGF HEATR3
HEATR4 HECW2 HELLS HEMGN HERC1 HERC2 HEXD HEXIM1 HGS HIP1 HK1 HK2 HLA-B HMGA1 HMGB1 HMGB2 HMGN2 HNRNPA2B1 HNRNPA3 HNRNPAB HNRNPF HNRNPK HNRNPL HOOK2 HOXC10
HPN HRNR HSD11B1 HSD17B10 HSD17B12 HSP90AA1 HSP90AB1 HSP90B1 HSPA2 HSPA4 HSPA5 HSPA8 HSPA9 HSPB1 HSPD1 HTATSF1 HTR3A HTT HUWE1 HYCC2 HYOU1 IARS1 ICAM1 IDH2 IDH3A
IDH3B IDH3G IFIT5 IFT54 IGF1R IGFBP2 IGFBP3 IGHG1 IGHG3 IGKC IGLL5 IKBKG IL13RA2 IL1RAPL2 ILF2 ILF3 ILKAP IMMT INCENP ING4 INPPL1 IPO11 IPO13 IPO4 IPO5
IPO7 IPO8 IPO9 IQGAP1 IQGAP3 IRAK1 IRS1 IRS2 IRS4 ITCH ITGA5 ITGB1 ITGB2 ITGB4 ITIH2 ITK ITPA ITSN1 ITSN2 JAK1 JAK2 JPT1 JUP KBTBD7 KCNQ1
KCTD9 KEAP1 KIAA1217 KIF1A KPNA2 KPNB1 KRT1 KRT10 KRT14 KRT16 KRT17 KRT18 KRT2 KRT3 KRT5 KRT6A KRT7 KRT8 KRT86 KRT9 KRT90P KRTAP10-9 KRTAP15-1 L1CAM LAMP1
LANCL1 LANCL2 LAPTM4B LARP4 LAT LCA5L LCP2 LGALS3 LGALS8 LIMA1 LINGO1 LMBR1 LMNA LONP1 LRIG1 LRIG2 LRP1 LRP8 LRPPRC LRRC40 LRRC59 LRRK1 LRRTM4 LRSAM1 LRWD1
LSR LTK LTN1 LUC7L3 LYN MAGED2 MAP1LC3A MAP2K1 MAP2K2 MAP2K3 MAP2K4 MAP3K12 MAP3K14 MAP3K3 MAP4 MAPK1 MAPK14 MAPK3 MAPK8 MAPK8IP1 MAPK8IP2 MAPK9 MAPT MARS1 MAS1
MAST1 MAST2 MATR3 MCM3 MCM4 MCM5 MCM6 MCM7 MDH1 MEGF6 MET MFAP1 MGARP MGST1 MGST2 MICB MIER1 MIF MLXIPL MMP14 MMS19 MNMIP1 MOB4 MON2 MPC2
MPV17 MPZL2 MRM3 MRPL10 MRPL43 MRPL9 MT-CO2 MTBP MTG1 MTMR8 MTOR MUC1 MUC16 MYCBP MYH9 MYO1B MYO1C MYO1D MYO9A NAA10 NABP2 NANS NBEAL2 NCAM1 NCAPG
NCAPG2 NCAPH NCAPH2 NCDN NCK1 NCK2 NCLN NDFIP1 NDFIP2 NDN NDUFA9 NEDD4 NEDD8 NEK8 NELL1 NF1 NF2 NGLY1 NHERF1 NOL6 NOSIP NPHP4 NPM1 NQO2 NR3C1
NRG1 NSF NSUN2 NSUN5 NT5DC2 NTHL1 NTPCR NTRK1 NTRK2 NUBP2 NUCKS1 NUCLEOLIN NUDCD3 NUMB NUMBL NUP153 NUP85 NUP93 NXF2 OAT OAZ1 OLFM1 OPA1 OR2F2 OR2W3
ORC5 OS9 OSBP OSMR OTUD7B OXSR1 P3H1 P4HB PAG1 PAK1 PAK4 PANK4 PARP1 PC PCDHB11 PCDHGA3 PCNA PCNX1 PDAP1 PDCD6IP PDE1C PDGFRA PDGFRB PDIA3 PDK1
PDK3 PDP1 PDS5A PELO PEX19 PFKFB3 PGRMC1 PHGDH PHLDA1 PICALM PID1 PIGS PIK3C2A PIK3C2B PIK3CA PIK3CB PIK3R1 PIK3R2 PIK3R3 PIM1 PIN4 PITPNA PKIA PKM PKP2
PLA2G2A PLCG1 PLCG2 PLCH1 PLD1 PLD2 PLD3 PLEKHA7 PLK1 PLS1 PLS3 PLVAP PML PMM2 PNO1 PNPLA2 POLDIP2 POLR2A PON2 PPARG PPARGC1A PPIB PPM1A PPM1B PPM1F
PPP2CB PPP2R1A PPP2R1B PPP2R2A PPP2R3A PPP2R5C PPP2R5E PPP3CB PPP5C PPP6C PPP6R1 PRCC PRDX1 PRICKLE1 PRIM1 PRKAA1 PRKACA PRKAG1 PRKAR1A PRKAR1B PRKCA PRKCB PRKCD PRKCE PRKCZ
PRKD1 PRKDC PRMT3 PRR14 PSMA3 PSMA4 PSMA7 PSMD1 PSMD2 PSMD4 PSPC1 PTCH1 PTEN PTGDS PTGES3 PTK2 PTK2B PTK6 PTPN1 PTPN11 PTPN12 PTPN18 PTPN2 PTPN20 PTPN22
PTPN23 PTPN6 PTPN7 PTPRA PTPRB PTPRC PTPRD PTPRF PTPRG PTPRH PTPRJ PTPRK PTPRR PTPRS PTPRT PTPRU PUM1 PUS1 PXN PYCR2 RAB11A RAB18 RAB1A RAB31 RAB3A
RAB7A RABGEF1 RAF1 RANBP1 RANGAP1 RAP1GDS1 RAPGEF1 RAPH1 RARS1 RASA1 RASGEF1B RBM10 RBM25 RBM39 RBM41 RBSN RCC2 RCN2 REEP4 RER1 RET RFC3 RFC4 RFC5 RGS16
RGS2 RGS4 RIN1 RIN2 RIOK1 RIOK2 RIPK1 RLIM RNF115 RNF125 ROBO4 ROR1 ROS1 RPA1 RPA2 RPA3 RPF1 RPL14 RPL17 RPL22 RPL23 RPL3 RPL38 RPL4 RPL7
RPLP2 RPN1 RPRD1A RPS15 RPS15A RPS20 RPS27 RPS3 RPS4X RPS6KA3 RRAD RSRC2 RUBCN RUNDC3B RUSC2 RUVBL2 RWDD1 S100A10 S100A11 S100A4 S100A7 S100A9 SAAL1 SAMHD1 SAMM50
SCAMP1 SCD SCFD1 SCGB1D4 SCYL1 SCYL2 SDF2 SDF2L1 SEC13 SEC16A SEC61A1 SEC61B SEL1L SELENOP SERAC1 SERBP1 SERPINB12 SERPINB4 SESN2 SETX SFN SFPQ SFXN3 SGPL1 SGSM2
SH2B1 SH2B3 SH2D1A SH2D2A SH2D3A SH2D3C SH3BGRL SH3BGRL3 SH3GL2 SH3GL3 SH3KBP1 SHANK2 SHC1 SHC2 SHC3 SHC4 SKIC2 SKIC3 SLA SLA2 SLC12A2 SLC13A5 SLC1A5 SLC25A3 SLC25A5
SLC3A1 SLC3A2 SLC45A2 SLC45A4 SLC5A1 SLC9D1 SLCO3A1 SLFN11 SLITRK3 SMC1A SMC2 SMC3 SMG1 SMTNL1 SMURF2 SNAP25 SNCA SNRPA1 SNRPD1 SNRPD2 SNRPF SNX1 SNX2 SNX29 SNX4
SNX6 SNX9 SOCS1 SOCS3 SOCS4 SOCS5 SOCS6 SOCS7 SORBS2 SOS1 SOS2 SPAG1 SPAG7 SPAG8 SPARCL1 SPCS2 SPEN SPRR1A SPRY2 SPTLC1 SRC SRPRA SRPRB SRRM1 SRRM2
SRRM4 SRSF11 SRSF2 SSB SSBP1 SSH1 SSR1 SSR4 SSRP1 ST8SIA4 STAM2 STAP2 STAT1 STAT2 STAT3 STAT5A STAT5B STIL STIP1 STK26 STOM STRAP STT3A STUB1 STX17
STYX SUB1 SUCLA2 SUGP2 SULT1A1 SUPT5H SUSD1 SYK SYN1 SYT17 TAB1 TAF4 TARS1 TARS2 TBK1 TBL3 TCOF1 TCP1 TECR TEKT2 TELO2 TFRC TGFA TGFB1 THADA
THEM6 THOP1 TIMM23 TIMM50 TLN1 TLR2 TLR4 TM9SF3 TMBIM1 TMEM25 TMEM43 TNC TNFRSF10B TNFRSF1A TNIK TNK2 TNPO1 TNPO2 TNPO3 TNS3 TNS4 TOM1L1 TOMM22 TOMM70 TOP1
TOPAZ1 TOR1AIP1 TOR4A TPM1 TPM3 TPM4 TPP1 TPT1 TRA2B TRAF2 TRAFD1 TRAPPC3 TRAPPC5 TRHDE TRIM23 TRIM28 TRIM29 TRIML2 TRMT1L TRMT2A TRPM3 TRPV1 TSG101 TSLIG2 TSLIG3A
TSTD2 TTC27 TTI1 TTI2 TTN TUBA1A TUBA4A TUBB2A TUBB3 TUBB4A TUBB4B TUBB6 TUBG1 TUFM TXN U2AF2 UBA2 UBAP2L UBASH3A UBASH3B UBB UBE2G2 UBE2J2 UBE2S UBE2V2
UBE4B UBR4 UCHL1 UCK2 UFL1 UMPS UNC80 UQCRC2 UROD USP2 USP31 USP34 USP8 USP9X UTP15 VAC14 VAPA VAV1 VAV2 VAV3 VDAC1 VIM VPS13A VPS33B VPS4B
VRK1 WAS WASF3 WASL WBP2 WDR26 WDR6 WIPI2 WWC2 XIAP XPO1 XPO4 XPO5 XPO6 XPO7 XPOT XRCC5 XRN2 XRRA1 YAP1 YARS1 YBEY YBX1 YES1 YTHDF1
YWHAB YWHAQ YWHAZ ZAP70 ZC3H4 ZC3HAV1 ZFR ZFYVE21 ZFYVE28 ZMYM4 ZNF114 ZNF510 ZNF516 ZNF573 ZPR1 ZW10
